Gene list: PMC9724253-12920 2022 1407 MOESM1 ESM.pdf-131-BUB1B-P BUB1B
Species: Homo sapiens
Database: Enrichr library Rummagene kinases
Study: PMC9724253
Set type: gene sets mined from supplementary tables of open-access papers
Resource: https://rummagene.com/

Genes (10):
AK6 C1QTNF1 C1QTNF3 C2CD5 CATSPERE CFAP141 CFAP97D1 CHCT1 JHY TEDC1
